Disease: pontocerebellar hypoplasia type 2E
Species: Mus musculus
Database: Alliance of Genome Resources disease annotations
Description: A pontocerebellar hypoplasia that is characterized by profoundly impaired intellectual development, progressive microcephaly, spasticity, and early-onset epilepsy that has material basis in compound heterozygous mutation in the VPS53 gene on chromosome 17p13.
Identifier: DOID:0060271
Synonyms: PCH2E
Parent terms: is a autosomal recessive disease; is a pontocerebellar hypoplasia type 2
Evidence codes: IEA electronic annotation

Associated genes (1):
- Vps53 (VPS53 GARP complex subunit): implicated via orthology, IEA based on VPS53 (Hsa), VPS53 (Sce)
